Organism: Homo sapiens
Source: ChEA3 tissue library, upper GI
Content: genes co-expressed with the factor in samples of this tissue

Co-expressed genes (300):
TPT1P1, RP1-97D16.1, TUBG1P, LOXHD1, RAC1P1, RP11-416H1.1, LIN28A, THSD7B, RP11-136C24.3, DCDC2B, GAPDHP2, FOXI2, ACTN3, ADAM18, GRM2, NOTCH2P1, RP5-1107A17.2, FKBP1C, EN2, PPIAL4G, NPM1P46, RP11-814E24.1, POU3F1, RPL7AP14, PRMT8,
RP11-307P22.1, FAM120C, GOLGA6L7, BORCS7-ASMT, CLYBL, CRYGD, UBALD2, TDP1, STX18, MROH7, RP11-415K20.1, NKX2-1, NPM1P8, PNKDP1, ENPP7P8, RAB23, HMGB3P20, AKIP1, ZNF280C, UNC93B6, STX2, BTBD19, RPL22P11, BCAT2, RP11-90D4.4,
NPM1P21, ST6GAL2, POU6F2, ZNF609, GUCY2F, RMND1, AC073065.3, RP11-883G10.1, TXNRD3, ZMYM3, FAM181B, KRABD1, MRPL48, KRABD5, UBA6, UBE3D, SS18L2, SMIM20, SCN1A, GLMP, HOOK1, RP11-697N18.1, POU2F1, RP3-499B10.3, TSGA10,
MEX3C, SLC15A4, RPL26P19, VN1R74P, PRRT1, HOXB13, SORCS2, RSPO1, RASL10B, UQCC2, TXNP3, AC021106.1, RP11-1267H10.4, ZDHHC20P3, RP11-1152B5.1, PALS1, RP11-471J7.1, RP11-681H10.1, PGPEP1, AC104308.2, TCEAL1, RP4-700A9.1, RP11-365D23.2, RP11-190G13.4, AC005307.3,
RSBN1, RPL17P2, ST6GALNAC4P1, RP11-485M7.1, SNX27, CTD-2265D6.2, FXN, RP4-669P10.19, CMC2, DLGAP3, RP11-115L11.1, NUFIP1P1, SERBP1P3, TXN, TIGIT, AL513523.1, AL513523.2, RP11-1099M24.7, RP4-633I8.3, CYP2T1P, RAC1P5, VPS35P1, IER3IP1, UFSP2, SPATA33,
TMEM116, PNCK, RPS26P4, MTND6P18, CABP1, FKBP1B, PYURF, TEX29, AP000619.5, MALSU1, RPL30P14, CASP9, WFDC8, RP4-612C19.1, RP11-468E2.4, MARCHF5, HLA-V, INSYN2A, ABHD15, MRPL39, ENPP2, SPATA2, CTD-2339M3.1, SKA3, FCRLA,
SETP20, RPS10P2, FLRT2, NUPR1, CDKN1C, NDUFB4P11, ZNF677, PLEKHM3, TCF12, RNF181, AURKC, WEE2, RPL12P38, MAML3, RP11-429A20.2, RPL21P33, CTC-329H14.1, RASL11A, AC013439.4, RP11-416L21.1, RPL28, FAM169BP, HNRNPA1P21, CFAP68, STK25,
SPOPL, RPS27A, UBE2E3, RPS26P28, GEMIN7, RP11-277B15.1, AMZ1, SMNDC1, RPL21P38, B3GALNT2, ABCF2, AC002075.4, TSPAN12, RPL23AP18, AL353662.1, OR7E59P, ACSL6, RP11-383F6.1, RPS28, RPL21P17, CTD-2192J16.22, RPS27, PUDP, AC079807.1, GJC2,
SRRM1, PDCD6IPP2, RP11-51O6.1, AP000580.1, MCMDC2, UFC1, BCRP3, GXYLT2, KRT10, PRR34, EVA1C, RP11-361M4.1, GADD45GIP1, RP11-270M14.1, RPL39, CIAO2B, PAPOLA, RP11-67P15.1, CA5BP1, TRIM63, AP2S1, RP11-382D8.5, CTNNA2, RP11-681N23.1, VPS41,
NOL11, CCKBR, PRMT9, IGF2BP2, CTD-2194F4.2, ADAMTSL4, TOMM20, LGALS2, HTR7P1, CTC-487M23.8, RPS3AP44, SSBP2, KLRK1, PRKAR2B, GSTO1, BAMBI, AP2A2, AL161905.1, RP1-228H13.2, RPS6, RPL32, SLC27A1, FTLP5, CD300E, WNT2B,
CMB9-22P13.1, RPS3A, AMHR2, FHIP2B, PLPP4, RPS20, H2AC18, CYP2W1, MLF1, CSMD3, WDR70, LENG9, WDR91, PHYHIPL, ZNF277, RPL27A, PRSS53, USP30, MRPS31, STAG3L2, ZNF585B, GPX7, MRPL14, RBM14-RBM4, SAP18,
UQCR11, SPACA9, ACOT13, AC013267.1, RPL31P61, RGS14, LAGE3, MDC1, BOD1, ATG12, LRTOMT, AC018892.9, PPARG, FLI1, FAM229B, CDK17, RPL32P31, CTD-2192J16.15, EDF1, INKA2, SERTAD4BP, USP9YP4, ZNF416, RP11-428J1.2, RP11-36C20.1

Transcription factor: ZNF226 (zinc finger protein 226)
